papss2
Homo sapiens, Harmonizome dataset GeneRIF Biological Term Annotations

3'-phosphoadenosine 5'-phosphosulfate synthase 2. Sulfation is a common modification of endogenous (lipids, proteins, and carbohydrates) and exogenous (xenobiotics and drugs) compounds. In mammals, the sulfate source is 3'-phosphoadenosine 5'-phosphosulfate (PAPS), created from ATP and inorganic sulfate. Two different tissue isoforms encoded by different genes synthesize PAPS. This gene encodes one of the two PAPS synthetases. Defects in this gene cause the Pakistani type of spondyloepimetaphyseal dysplasia. Two alternatively spliced transcript variants that encode different isoforms have been described for this gene. [provided by RefSeq, Jul 2008] (NCBI Entrez Gene Database, 9060)

Set type: biological term
Association: gene-biological term associations from literature-supported statements describing functions of genes
Measurement: association by literature curation

Genes (2):
PAPSS2, STS
